Organism: Escherichia coli K-12 MG1655
Source: iModulonDB, dataset modulome
Method: independent component analysis of an RNA expression compendium
Expression variance explained: 1.01%

Member genes:
- glpQ (b2239): glycerophosphoryl diester phosphodiesterase [Energy production and conversion]
- glpT (b2240): sn-glycerol 3-phosphate:phosphate antiporter [Inorganic ion transport and metabolism]
- glpA (b2241): anaerobic glycerol-3-phosphate dehydrogenase subunit A [Energy production and conversion]
- glpB (b2242): anaerobic glycerol-3-phosphate dehydrogenase subunit B [Energy production and conversion]
- glpC (b2243): anaerobic glycerol-3-phosphate dehydrogenase subunit C [Energy production and conversion]
- glpE (b3425): thiosulfate sulfurtransferase GlpE [Inorganic ion transport and metabolism]
- glpD (b3426): aerobic glycerol 3-phosphate dehydrogenase [Energy production and conversion]
- glpX (b3925): fructose-1,6-bisphosphatase 2 [Carbohydrate transport and metabolism]
- glpK (b3926): glycerol kinase [Nucleotide transport and metabolism]
- glpF (b3927): glycerol facilitator [Carbohydrate transport and metabolism]

iModulon: Glycerol iModulon
Regulator: Crp+GlpR
Function: Glycerol/glycerol-3-phosphate transport and catabolism
Category: Carbon Metabolism
Overlap with the known regulon: precision 90%, recall 100%
